Structure: digestive tract
Species: Caenorhabditis elegans
Database: WormBase anatomy annotations
Description: inner tube of two concentric tubes that make up the body
Identifier: WBbt:0005743
Parent terms: is a body region
Child terms with annotated genes: pharynx (7633); intestine (7591); stoma (10)
Further genes annotated only to more specific terms: 11471

Genes expressed here (1):
- atf-2 (Transcription factor atf-2): WBPaper00041324

Genes expressed here: WBPaper00041419 (8):
aly-2, ceh-38, dpl-1, ham-1, mml-1, sma-9, W03F9.2, ztf-7
